Organism: Homo sapiens
Source: miEAA, NPInter mature

microRNAs (8):
- hsa-miR-125a-3p
- hsa-miR-125b-5p
- hsa-miR-149-3p
- hsa-miR-3064-3p
- hsa-miR-331-3p
- hsa-miR-4319
- hsa-miR-6504-3p
- hsa-miR-760

microRNA set: RP3-430N8.10
